FOXE1 (forkhead box E1)
Homo sapiens, ChEA3 tissue library, ovary

Content: genes co-expressed with the factor in samples of this tissue

Co-expressed genes (300):
AC007325.2, ZGLP1, PADI1, CLDN2, CCM2L, RPL38P4, PRODH, ICAM3, NEURL1, GSTA8P, CRYM, CLEC4E, GAL3ST1, KLHDC7A, IGFN1, RP11-356M20.1, RP11-493L12.6, SULT1C2, IL38, SLCO4A1, ITGB3, ICAM5, RP11-309L24.4, CELA3A, NPM1P47,
IGFBP1, NYAP1, KCNJ16, GUCY2EP, AC008069.2, SLC17A3, RBCK1, TRNP1, RP11-813N20.2, ATP5F1AP1, RP11-520P18.1, NKX2-4, IFNL3, LIF, KNDC1, AC009502.1, TMEFF1, AC254788.1, RP11-497K15.1, CYP2C60P, RAP2CP1, PFKFB3, GPR15, CSF1, GS1-259H13.13,
SULT1C4, IGLV3-29, GDF15, RARRES2P2, FXYD2, RP11-96C23.12, AMIGO2, PPP1R3G, ISM2, ENO2, BBC3, FXYD6-FXYD2, SPP1, ANXA4, FEZF2, TEX19, IFNL1, ITGAD, HAS3, TINAGL1, QPRT, DUSP5, FLYWCH1, NEURL3, MICE,
CDH16, HMOX1, MNMIP1, PPP2R5B, RP11-5A19.5, SEMA4B, RCC2P1, LOC440461, CORO6, MTND4P19, GDA, TNFRSF11B, PPP1R1A, IFI35, TRIM74, SLC15A4, NFKB2, PAG1, MRPS11P1, PADI3, ABCC3, C12orf75, GLS, LOXL2, DNMT3B,
RP11-438L7.3, GULP1, APBB1IP, CGB7, UTF1, TPRA1, IGFBP6, AL031664.1, IFNB1, WSB1, SMAD3, SRXN1, BAIAP2L2, CYBA, TGFA, GXYLT1P6, FTH1, TRIM16L, GNAI1, IFNL2, RP11-170N16.1, POGLUT2, GPRC5C, IER3, MZT1P2,
LCN1P1, HMX1, DHRS13, IGLVI-63, CTB-60B18.22, AL022344.2, UBE2Z, KIFC3, BNIP3, MFAP5, MAFG, MNX1, IL6, PANX2, COL7A1, ITGA3, TCN2, DGCR6, CNN2P3, IGLV3-26, DDIT4, FMNL2, TGM5, PPP1R3B, CDCP1,
ANGPTL4, NUP58P1, EHBP1L1, UXS1, PIP5KL1, APOL1, BTBD10, HAPLN2, ALOX12B, SMOX, RBP3, RP11-927P21.6, TBC1D20, EPS8L2, TNIP1, LARP7P3, BRSK2, BFSP1, SULT1C2P2, FAM25A, PAQR6, TKT, STX3, PPP1R2P1, PPIAP26,
IFITM10, NUS1P2, PPAN-P2RY11, RP11-547L9.1, KIF12, GNA13, CARD10, KRT223P, SYNGR3, RNF112, ALDOC, INSIG2, TNFRSF10B, UBL4B, AKR1C1, GALNT18, RP11-451F20.1, TBC1D3L, HHIPL2, KRT27, SLC17A1, RP5-991C6.2, APOL2, HNF1B, UNC119,
SLC1A1, MOAP1, RBPMS, NFE2L1, RPL23AP92, SEPTIN2P1, P4HB, AK3P2, SLC25A30, WDR47, SPAG9, PLEKHA1, AC098828.3, ZNRF2P1, MTCL1, CHRD, TBC1D3P5, HCG4, ADM, RP11-863N1.4, RP11-304F15.5, CAVIN3, CYS1, ACER3, CA12,
HCG4P11, CATSPER1, ZHX3, FAAHP1, GALE, SH2D5, RP11-104D21.2, FAM107B, ACE2, AC009133.22, UGT2B26P, SLC26A11, SAA2-SAA4, CXCL5, ICAM1, DMRTA2, ZNFX1, HEXD, RP11-287D1.3, HMGN2P34, CCDC198, PHLDA3, DMTN, SPSB2, RP11-550C4.4,
COL27A1, IRF7, CITED4, CACNG6, NPM1P17, FIBCD1, PIR, SYT14, GLOD5, FCAMR, AC006987.5, SH2B2, SLC22A31, PTCHD3P3, CSF2, PFKP, PYGB, NSFL1C, ERO1A, IL31RA, PRELID2P1, SHB, CPNE7, PRELID3BP5, BIN1,
CX3CL1, PFKFB4, ABHD3, IFIT2, DENND5A, PSORS1C2, CCND3, OSGIN1, PNMA2, RP1-169K13.3, AC004383.3, CTD-2235C13.1, EPDR1, CPEB2, CHST7, PTPRJ, RP11-861E21.3, CRYBG2, MAP3K9, CLUHP8, PYROXD1, HEBP1, TRIM9, CEBPD, TMEM178B
